K63-linked polyubiquitin modification-dependent protein binding
Caenorhabditis elegans, Gene Ontology annotations

Binding to a protein upon poly-ubiquitination formed by linkages between lysine residues at position 63 in the target protein.

Identifier: GO:0070530
Parent terms: is a polyubiquitin modification-dependent protein binding
Aspect: molecular function
Evidence codes: IBA biological aspect of ancestor; NAS non-traceable author statement

Genes annotated directly: enables, IBA (6):
gldi-4, sqst-1, sqst-2, sqst-3, sqst-4, sqst-5

Complexes and other annotated entities (1):
- ubc-13-uev-1 ubiquitin-conjugating enzyme E2 complex: enables, NAS PMID:24595290
